Organism: Mus musculus
Source: Alliance of Genome Resources disease annotations
Evidence codes: IEA electronic annotation

Associated genes (1):
- Sufu (SUFU negative regulator of hedgehog signaling): implicated via orthology, IEA based on SUFU (Hsa)

Disease: Joubert syndrome 32
A Joubert syndrome that has material basis in homozygous mutation in the SUFU gene on chromosome 10q24.
Identifier: DOID:0080278
Synonyms: JBTS32
Parent terms: is a Joubert syndrome
